vitamin D response element binding
Gallus gallus, Gene Ontology annotations

Binding to a vitamin D response element (VDRE), a short sequence with dyad symmetry found in the promoters of some of the cellular immediate-early genes, regulated by serum.

Identifier: GO:0070644
Synonyms: VDRE binding
Parent terms: is a RNA polymerase II cis-regulatory region sequence-specific DNA binding
Aspect: molecular function
Evidence codes: IBA biological aspect of ancestor; IEA electronic annotation

Genes annotated directly (3):
- RXRA (retinoid X receptor alpha): contributes to, IEA
- VDR (vitamin D (1,25- dihydroxyvitamin D3) receptor): contributes to, IBA; IEA
- TCF3 (transcription factor 3): enables, IEA
